microRNA: mmu-miR-1258-3p
Species: Mus musculus
Database: DIANA-TarBase v9

Targets supported by HITS-CLIP (3):
Eef2, Sh3bp2, Plk3
